# spindle microtubule

Organism: Rattus norvegicus
Source: Gene Ontology annotations
Aspect: cellular component
Evidence codes: IBA biological aspect of ancestor; IDA direct assay; IEA electronic annotation; ISO sequence orthology; ISS sequence or structural similarity

Any microtubule that is part of a mitotic or meiotic spindle; anchored at one spindle pole.

Genes annotated directly (9):
- Numa1 (nuclear mitotic apparatus protein 1): is active in, IBA | located in, IDA PMID:15265698; IEA; ISO
- Ska2l1 (spindle and kinetochore associated complex subunit 2 like 1): is active in, IBA | located in, IEA
- Kif2a (kinesin family member 2A): colocalizes with, ISS | located in, ISO
- Birc5 (baculoviral IAP repeat-containing 5): located in, ISS; ISO
- Arl3 (ARF like GTPase 3): located in, ISS; ISO
- Cenpv (centromere protein V): is active in, IEA; ISO
- Kifap3 (kinesin-associated protein 3): colocalizes with, IEA | located in, ISO
- Ska3 (spindle and kinetochore associated complex subunit 3): is active in, IBA | located in, ISS; IEA; ISO
- Psrc1 (proline and serine rich coiled-coil 1): colocalizes with, ISS; IBA | located in, ISO

Genes annotated directly: located in, ISO (14):
Kif3a, Capn6, Mtcl1, Plk1, Fam161a, Diaph1, Bod1, Tubg2, Parp4, Haus2, Clasp1, Fam110a, Ccdc57, Kif11

Genes annotated directly: is active in, IBA | located in, IEA; ISO (4):
- Rmdn3 (regulator of microtubule dynamics 3)
- Ska2 (spindle and kinetochore associated complex subunit 2)
- Ska1 (spindle and kinetochore associated complex subunit 1)
- Rmdn1 (regulator of microtubule dynamics 1)

Genes annotated directly: is active in, IBA (5):
- Clasp2 (cytoplasmic linker associated protein 2)
- Aurkc (aurora kinase C)
- Cep57 (centrosomal protein 57)
- Aurkb (aurora kinase B)
- Cep57l1 (centrosomal protein 57-like 1)

Genes annotated directly: is active in, IBA | located in, ISO (4):
Aurka, Csnk1d, Rmdn2, Ttl

Genes annotated directly: located in, IEA; ISO (7):
Calm3, Calm1, Tubg1, Cdk1, Calm2, Polb, Eml3

Further genes annotated to more specific terms (41):
- Kif18a (kinesin family member 18A)
- Kif18b (kinesin family member 18B)
- Haus3 (HAUS augmin-like complex, subunit 3)
- Haus8 (HAUS augmin-like complex, subunit 8)
- Chmp1b (charged multivesicular body protein 1B)
- Chmp1a (charged multivesicular body protein 1A)
- Haus6 (HAUS augmin like complex subunit 6)
- Tubgcp3 (tubulin gamma complex component 3)
- Rab11a (RAB11a, member RAS oncogene family)
- Misp (mitotic spindle positioning)
- Chmp3 (charged multivesicular body protein 3)
- Chmp4c (charged multivesicular body protein 4C)
- Ube2m (ubiquitin-conjugating enzyme E2M)
- Chmp5 (charged multivesicular body protein 5)
- Chmp4b (charged multivesicular body protein 4B)
- Haus1 (HAUS augmin-like complex, subunit 1)
- Cenpe (centromere protein E)
- Haus4 (HAUS augmin-like complex, subunit 4)
- Map1s (microtubule-associated protein 1S)
- Chmp7 (charged multivesicular body protein 7)
- Ccsap (centriole, cilia and spindle-associated protein)
- Zw10 (zw10 kinetochore protein)
- Pafah1b1 (platelet-activating factor acetylhydrolase 1b, regulatory subunit 1)
- Mapre1 (microtubule-associated protein, RP/EB family, member 1)
- Chmp6 (charged multivesicular body protein 6)
- Dynlt3 (dynein light chain Tctex-type 3)
- Bbln (bublin coiled coil protein)
- Mapre3 (microtubule-associated protein, RP/EB family, member 3)
- Kntc1 (kinetochore associated 1)
- Haus7 (HAUS augmin-like complex, subunit 7)
- Poln (DNA polymerase nu)
- Map9 (microtubule-associated protein 9)
- Haus5 (HAUS augmin-like complex, subunit 5)
- Hnrnpu (heterogeneous nuclear ribonucleoprotein U)
- Chmp2b (charged multivesicular body protein 2B)
- Klhl21 (kelch-like family member 21)
- Cul3 (cullin 3)
- Cep295 (centrosomal protein 295)
- Chmp2a (charged multivesicular body protein 2A)
- Cltc (clathrin heavy chain)
- Klhl22 (kelch-like family member 22)

Identifier: GO:0005876
Parent terms: is a microtubule; part of spindle
Child terms with annotated genes: astral microtubule (11); polar microtubule (5); kinetochore microtubule (17); mitotic spindle microtubule (17)
